Organism: Mus musculus
Source: TargetScan Mouse
Method: predicted from conserved seed matches in 3' UTRs; 8mer sites are usually the strongest, then 7mer-m8 and 7mer-A1

Predicted targets whose best site is 7mer-1a (134):
Adrb3, Ammecr1, Ankrd12, Anks1b, Aplp2, Arih1, Brpf3, Cadm2, Calm1, Calm3, Ccnj, Cers6, Cltc, Cpeb2, Crkl, Cylc1, Dcp2, Dlgap2, Dlx5, Dync1li2, Eif4g3, Ell, Elmo1, Elovl5, Enah,
Erbb4, Fbxw11, Fgf13, Fn1, Fubp3, G3bp2, Gapvd1, Ghr, Gm10401, Greb1l, Gria1, Grid2, Grin3a, Gtpbp2, Hcfc1, Hhip, Hif1a, Hnrnpa1, Hnrnpa2b1, Hoxa10, Hsf2, Ipo7, Kcnj3, Kctd16, Kdm7a,
Kpna3, Lfng, Lipa, Lpar2, Lsm1, Maip1, Mapkapk5, Matr3, Meis2, Met, Myo5b, Mypn, Myt1l, Nab1, Nav3, Ncan, Nckap1, Ncoa7, Nf1, Nid1, Nmnat1, Nol4, Nova1, Npr3, Nrg1,
Olfml1, Or10g3, Pabpc1, Pank2, Phf20, Phf20l1, Phlpp2, Pik3r1, Pitpnb, Pkp1, Plekha8, Pnpla8, Por, Ppp2r3a, Prkd1, Ptprm, Rab21, Rab30, Rbm33, Rcor1, Rere, Rfxap, Rras2, Rtn4, Satb1,
Scrg1, Sec61a1, Sipa1l3, Slc7a11, Slitrk4, Snx29, Spop, Spry4, Stim2, Stk35, Taf1d, Tcf20, Tcf4, Ten1, Tenm1, Tle4, Tmem11, Tmem121b, Tmem127, Ube2e2, Ubr2, Unc5c, Vegfa, Wee1, Wtap,
Xirp2, Ywhae, Zbtb20, Zbtb35, Zfhx4, Zfp36l2, Zfp445, Zfp618, Zmym4

Predicted targets whose best site is 7mer-m8 (200):
2310022A10Rik Actr1b Adam10 Adam17 Adgrl2 Afap1l2 Agfg2 Aldh1a3 Aldh5a1 Anapc15 Ankrd52 Ap2m1 Appbp2 Arhgap19 Armcx6 Arrb1 Atg4d Atp1b1 Atp2b1 Atxn7l1 Atxn7l3 Bahd1 Bcl3 Bmf Bsn
Cabp7 Camkv Cavin1 Ccdc88c Ccdc97 Celf2 Chst14 Clec16a Clec2l Cmtm6 Cmtr1 Commd2 Cpt1b Creb5 Ctdspl2 Cul2 Cxcr4 Dab2 Ddrgk1 Ddx27 Ddx39a Ddx5 Def6 Dennd4c Dip2b
Dusp2 E2f3 Efr3b Egr3 Eif5a2 Elapor1 Epc2 Erlin1 Ezh1 Fam174b Fam222b Fam78b Fam91a1 Fbxo33 Fbxo42 Fgf9 Furin Gap43 Gas2l1 Glp1r Gm16867 Gmpr Grk2 Hes2 Hic1
Hmgcr Hnrnpul2 Hspg2 Hyou1 Igf2bp2 Inhba Iqcb1 Kcnc3 Kcnj9 Kctd6 Kctd9 Khdrbs2 Kif1b Kif5a Klf2 Ldb1 Lgi3 Lif Lingo1 Lrrc39 Lrrc58 Lrrc71 Lurap1 Mafg Mapkapk2
Mark3 Mboat2 Meltf Mideas Mllt3 Mob2 Mob3b Mrc2 Mrps25 Mtpn Mtss1 Naga Nampt Ndor1 Ndst1 Notch1 Nr4a3 Orai3 P2rx1 Pam Pcdh19 Pde3a Pfdn1 Pfdn2 Plekhg3
Plekhm2 Plscr3 Pm20d1 Ppip5k2 Prkab2 Prpf38a Ptch1 Ptgis Ptrhd1 Qtman Rab2a Rab3b Rad51d Relt Rfx7 Rhob Rnf44 Rpl11 Rsbn1 Sack1f Samd8 Sash1 Satb2 Scml4 Scn3a
Sdc1 Sdhc Serf2 Shank3 Slc30a3 Slc49a4 Slc8a1 Smarcc1 Snx12 Snx19 Sox12 Ssr3 Stard4 Stradb Susd6 Syn1 Syvn1 Taf4 Tagln2 Tardbp Tax1bp3 Tbc1d10a Tgfbr3 Tll1 Tmem132a
Tmem178b Tmem94 Tnrc6a Tpcn2 Traf6 Tril Trps1 Tyro3 Ubl7 Unc5cl Upk1a Usp3 Usp36 Usp9x Wdr82 Wnt9a Xkr7 Xkr8 Zdhhc18 Zeb2 Zfp202 Zfp747 Zfp764l1 Znhit6 Znrf3

Predicted targets whose best site is 8mer (220):
Rai14 Ccnt1 Rab22a Pear1 Hells Rtn2 8030474K03Rik Dcph1 Donson Tnfaip1 Kat6a Fzd2 Cenpo Tafa1 Ergic1 Rnf34 Gsk3b Spata1 Peli2 Efhb Gucy1b1 Ccdc89 Ppp1r10 Ddx19b Ralgps2
Dok2 Mical3 Klhl24 Smg1 Cables1 Atp11a Wnk1 Slc25a20 Tmem258 Clock Ndufb7 Kdm2a Ndufb11 Celf1 Otud7a Tigd3 S1pr2 Zyx Slc17a9 Slc27a4 Cap1 Lce3d Nr6a1 Adamts12 Mex3c
Trir Mast4 Irf2 Clcn6 Ctnnal1 Spindoc Cnnm3 Rbm45 Bmpr2 Thpo Atp1b2 Itga6 Dnajb4 Mbd6 Nbl1 Smcr8 Marcksl1 Usp34 Ca12 Prkce Bicc1 Ltbp1 Snx22 Bend4 Hnrnpab
Gan Arf5 Hnrnpk Tgm3 Hmg20a Cic Bhlhe40 Plec Mmp14 Cd46 Gramd4 Bok Mtx2 Col4a1 Kif5b Tlcd3a Zfp706 Prkcb Astn2 Sdhaf2 Chic1 Kansl1 Phb2 Lrrc59 Mia3
Rap1b Mgat3 Csnk2a1 Gnas Ankrd49 Pgm3 Nploc4 Crocc2 Hspa2 Pirt Srpk1 Setd1a Arid5a Tead1 Ppp4r4 Ntn4 Zfyve26 Kremen1 Lrig1 Vps35 Adamts6 Mxi1 Limk2 Twist1 Dsg1a
Speg Zmat3 Arhgap12 Trmo Rbbp5 Pla2g12b Crk D630045J12Rik Gnal Tnfsf12 Qtrt2 Ascc2 Atf7 Add3 Usp4 Mapk8 Txlna Rhou Tmem120b Ggct Unc93b1 Vkorc1l1 Rnf24 Grik2 Wdfy1
Gsc2 Ppfia2 Ephb2 Gxylt1 Pithd1 Pten Acta1 Tenm2 Gba1 Ppme1 Ippk Amigo3 Kdm3a Cish Adnp2 Rc3h2 Lonrf3 Slirp Ess2 Arid5b Bacc1 Ada Ubtf Ppargc1b Arhgap18
Ticrr Nr2c2 Tspo2 Maf1 Ece1 Polg Fem1c Fam98b Ccdc186 Daam1 N4bp1 Gdf11 Casc3 Ttbk1 Btbd7 Slitrk1 Sf3b5 Ark2c Slc1a2 Tab1 Chmp1b2 Wnt5b Nova2 Rsad2 Rbm24
Tmem267 Rev3l Surf2 Stxbp4 Dnajc18 Adm Celf6 Dpysl5 Adamts5 Dnajc3 Hsph1 Ube2l3 Dyrk1a Rbm12 Hmga1b Rc3h1 Adra2b Vash1 Dnmbp Ankrd40cl

microRNA family: miR-140-3p.1
